Organism: Homo sapiens
Source: miEAA, NPInter mature

microRNAs (54):
- hsa-miR-185-3p
- hsa-miR-129-2-3p
- hsa-miR-744-3p
- hsa-miR-423-5p
- hsa-miR-29b-2-5p
- hsa-miR-3064-3p
- hsa-miR-532-3p
- hsa-miR-4644
- hsa-miR-3184-3p
- hsa-miR-491-3p
- hsa-miR-382-5p
- hsa-miR-378i
- hsa-miR-378b
- hsa-miR-212-5p
- hsa-miR-31-5p
- hsa-miR-378c
- hsa-miR-431-5p
- hsa-miR-760
- hsa-miR-378e
- hsa-miR-490-3p
- hsa-miR-16-1-3p
- hsa-miR-100-5p
- hsa-miR-378f
- hsa-miR-4306
- hsa-miR-184
- hsa-miR-3529-5p
- hsa-miR-129-5p
- hsa-miR-328-3p
- hsa-miR-27b-3p
- hsa-miR-29a-5p
- hsa-miR-615-3p
- hsa-miR-339-5p
- hsa-miR-10b-3p
- hsa-miR-10a-3p
- hsa-miR-665
- hsa-miR-296-3p
- hsa-miR-136-3p
- hsa-miR-6504-3p
- hsa-miR-151a-3p
- hsa-miR-422a
- hsa-miR-15b-5p
- hsa-miR-379-3p
- hsa-miR-103a-2-5p
- hsa-miR-378a-5p
- hsa-miR-7-2-3p
- hsa-miR-378h
- hsa-miR-485-3p
- hsa-miR-582-3p
- hsa-miR-378d
- hsa-miR-874-3p
- hsa-miR-22-3p
- hsa-miR-487a-3p
- hsa-miR-346
- hsa-miR-149-3p

microRNA set: RFNG
